Organism: Drosophila melanogaster
Source: Gene Ontology annotations
Aspect: biological process
Evidence codes: IDA direct assay; IEP expression pattern; IMP mutant phenotype

Genes annotated directly (16):
- AGO2 (Argonaute 2): involved in, IMP PMID:25770426
- cactin (cactin): involved in, IMP PMID:38563731
- cGlr1 (cGAS-like receptor 1): involved in, IDA PMID:37659413
- cGlr2 (cGAS-like receptor 2): involved in, IDA PMID:37659413
- Dcr-2 (Dicer-2): involved in, IMP PMID:25770426
- DIP1 (DISCO Interacting Protein 1): involved in, IMP PMID:25770426
- FoxK (Forkhead box K): involved in, IMP PMID:25852164
- Npl4 (Nuclear protein localization 4): involved in, IMP PMID:24332855
- RNASEK (Ribonuclease kappa): involved in, IMP PMID:26056282
- Sec61alpha (Sec61 alpha subunit): involved in, IMP PMID:24332855
- snoRNA:185 (ncRNA): involved in, IEP PMID:40737091
- snoRNA:U3:9B (ncRNA): involved in, IEP PMID:40737091
- Sting (sting): involved in, IDA PMID:37659413
- TER94 (Transitional endoplasmic reticulum 94): involved in, IMP PMID:24332855
- Ufd1 (Ubiquitin fusion-degradation 1-like): involved in, IMP PMID:24332855
- Usp14 (Ubiquitin specific protease 14): involved in, IMP PMID:38563731

GO term: cellular response to virus
Any process that results in a change in state or activity of a cell (in terms of movement, secretion, enzyme production, gene expression, etc.) as a result of a stimulus from a virus.
Identifier: GO:0098586
Parent terms: is a response to virus
